Organism: Homo sapiens
Source: miEAA, GO Annotations indirect mature

microRNAs (2):
- hsa-miR-1226-3p
- hsa-miR-7-5p

microRNA set: negative regulation of binding of sperm to zona pellucida (GO:2000360)
